Organism: Homo sapiens
Source: Orphanet rare diseases and associated genes

Associated genes (1):
- MAN2B2 (mannosidase alpha class 2B member 2): disease-causing germline mutation(s), PMID:35637269 PMID:31775018

Disease: MAN2B2-CDG
Identifier: ORPHA:695110
Parent terms: is a Disorder of protein N-glycosylation; is a Rare syndromic intellectual disability without multiple congenital anomalies/dysmorphic syndrome
